# plasma membrane bounded cell projection assembly

Organism: Homo sapiens
Source: Harmonizome dataset GO Biological Process Annotations 2025
Set type: biological process
Association: gene-biological process associations from curated gene annotations
Measurement: association by literature curation

Genes (278):
MCIDAS, TMEM67, RHOD, PRICKLE1, FMNL3, PPP1R9B, S1PR2, RILPL2, FGD4, GALNT11, RAB8A, ALPK3, EHD1, FLNA, FXYD5, EHD4, FBXW8, MICALL1, SHTN1, RAB3IP, DCDC2, PIBF1, ACTN2, IFT46, ABLIM3,
PLK4, OFD1, ARL3, NPHP3, RAB17, SEPTIN7, ATP6V0D1, RNASE1, EMP1, IFT74, TMEM107, DYNC2I1, ALPK1, IFT25, DYNLT2B, HDAC6, CEP19, UNC119B, CEP20, ABLIM1, AVIL, CEP89, ARHGEF7, CCDC66, MYLK,
TEKT1, NRP1, AHI1, KIAA0586, CEP83, CPAP, DYNC2I2, KIF27, TMEM138, ADAMTSL4-AS2, STK36, IFT140, CDC14A, S1PR1, IQUB, CCDC15, CEP164, ABCC4, ARHGEF4, TCTN2, RILPL1, AIF1, IFT22, ATAT1, IQCB1,
IFT54, CFAP53, CDH13, PTPN23, ACTR3, TXNDC15, TTLL3, BBS7, MTSS1, PTPDC1, PTPMT1, ERICH3, MINK1, BBS9, INTU, ARL13B, ARMC9, FOXJ1, AIF1L, TMEM216, PARVA, NEK1, TMEM237, NTN1, P2RX7,
TEKT4, IFT80, IFT70B, VSTM5, RFX3, NUDT19, MACIR, CIBAR1, SEPTIN2, ITGB1, POC1A, CFAP58, IFT43, SPEF1, EMP3, IFT88, CDC14C, CEP126, CEP41, DYNC2H1, TCTN1, CFAP54, KIAA0753, TBC1D31, IFT20,
PTGES2, TNIK, BBS5, ACTR2, FGD3, HOATZ, PLA2G3, FGD6, CPLANE2, RAPGEF2, BBIP1, ZNF367, POC1B, CFAP70, TRAPPC14, NHERF1, TTC8, DNAAF1, MAP4K4, TTC21B, KIF3A, RAP1A, BBS1, RAB23, WDPCP,
SNX10, FBF1, IFT52, DZIP1, PARVB, ARF6, CCDC57, EMP2, ASAP1, SPAG16, CD2AP, PIP5K1A, USP9X, RAP1B, KIF3B, RABL2B, IFT56, CCDC88A, MKKS, CEP290, PTPRU, B9D2, IFT81, DNAI2, OCRL,
IFT122, DRC2, WHAMM, FGD1, GSN, WDR19, SCLT1, CIBAR2, ATP6V1D, CFAP298, CFAP161, C2CD3, TCTN3, NOTCH1, TEKT2, CCNO, TEKT5, CCL21, PCNT, FNBP1L, DMTN, IFT57, VCL, ARFIP2, MKS1,
DISC1, CEP250, CEP162, LINC02610, RFX2, CYFIP1, SNAP29, WDR90, CFAP221, KIF24, IFT38, RAPGEF6, CEP131, GOLPH3, IFT27, TOGARAM1, EZR, WDR35, SSX2IP, CARMIL1, TMEM231, ANO6, EHD3, RAP2A, CFAP20,
FSCN1, STK26, FAM149B1, BBS2, RAB34, P2RY12, SDCBP, ARHGEF6, PCM1, FGD2, DNMBP, FUZ, IFT172, WDR11, CILK1, SRGAP2, DNM3, FGD5, SPAG6, RPGR, TEKT3, ARL6, EHD2, CFAP43, CC2D2A,
DZIP1L, INPP5K, OPHN1, RAB1A, RAP2C, NME8, RAP2B, NUDCD3, HYLS1, ABLIM2, SPATA13, ARF4, FAM161A, CFAP47, TTC39C, B9D1, DNAH5, KIT, CCDC28B, BBS4, CPLANE1, PXMP2, RAB8B, FHDC1, CEP70,
TMEM17, UBXN10, TTBK2

Link: http://amigo.geneontology.org/amigo/term/GO:0120031
